# cis-Golgi network

Organism: Candida tropicalis MYA-3404
Source: Gene Ontology annotations
Aspect: cellular component
Evidence codes: IEA electronic annotation

The network of interconnected tubular and cisternal structures located at the convex side of the Golgi apparatus, which abuts the endoplasmic reticulum.

Genes annotated directly: located in, IEA (4):
CTRG_04619, CTRG_05064, SEC34, CTRG_02551

Identifier: GO:0005801
Synonyms: cis Golgi network
Parent terms: is a intracellular membrane-bounded organelle; part of Golgi apparatus
